Organism: Homo sapiens
Source: ChEA3, GTEx co-expression library
Content: the 300 genes whose expression follows the factor's most closely across GTEx samples

Co-expressed genes (300):
RBFOX2, TSPYL3, EML5, FZD7, ZNF835, NLGN2, ZFTA, ZBTB4, NLGN4X, PHF2, CDON, LRCH2, KLHL23, NYNRIN, FXYD6, WAC, DTX3, KMT2A, NSD3, NBEA, KIDINS220, RNF150, ZNF248, CBX7, RUNX1T1,
PTCHD1, ZFPM2, TSHZ3, MBD5, ARHGEF25, MID1, ZNF519, FGD1, CLSTN2, PTGR3, GPRASP1, SSBP2, HS3ST1, ZNF471, CACNB3, GNB5, TAF10, POU6F1, BBS1, JMY, PTMS, ZNF781, PPT2, HERC2, ST13,
MPHOSPH8, ZFP2, CYB561D2, SGCZ, SGCE, NRP2, PCDHB18P, ZSCAN26, LINC01797, RPRD2, ADRB3, PRNP, ASH1L, CHCHD5, TCF4, FAXC, FOXP2, TMEM35A, PRICKLE2, ZDHHC17, ZFP37, ADAMTS16, TMEM240, DIXDC1, SALL2,
ANKFY1, PCDHA3, FOXL2, ZC3H12B, KLHDC8A, CDC42BPA, NINL, BRMS1, CROCCP3, GDNF-AS1, RNF181, ARX, CPZ, ZDHHC24, FOXL2NB, ZMYND11, MECP2, LINC01798, ZNF286A, MCC, PCDHB14, GLI3, NOVA1, ZNF285, PDZRN3,
GLI2, GNPDA2, TULP3, GNG5, TOP2B, AKT3, TACR2, ADD1, AREL1, MEIS2, POLD4, DIP2C, TEF, LPAR4, ZNF521, AFAP1-AS1, NFIA, SYTL4, SRP54, RBFOX3, PCDHA2, ZNF454, PPP1CA, ZC4H2, METTL23,
MPDU1, ORMDL2, KIAA1614, AAGAB, ST8SIA1, MPDZ, SKI, HAND2-AS1, ZIM2-AS1, CNRIP1, PRRC2B, KCTD6, PTBP2, GSTM5, PCDHGA9, ROR2, LATS1, PRRT2, DIAPH1, SPCS1, PCDHB10, CACNA1H, PER3, NRXN3, PRORP,
BLTP1, GPRASP3, AJM1, ZNF286B, CEP68, CLIP3, MICAL3, FAM168B, ZDHHC15, NUDT22, ZNF727, OXLD1, FAM66C, HAND2, PGBD1, PSMD13, TRPC1, NCAM1-AS1, SPIN1, PCDHGB7, ARMCX4, ZBED8, ATRX, PRRT1, MAB21L2,
RTL5, SNCAIP, ACTMAP, SLC35A2, MAP3K12, WDR82, ERC1, ARMCX1, SOX12, CAMSAP2, ZDHHC12, FBXL7, ATP2B4, ZNF510, BNC2, FGFR1, PPP4C, NR1D2, ADGRL1, EZH1, BCL9, HACE1, C20orf203, KAT6B, GPALPP1,
PLA2G2C, SIL1, STK16, SLC25A27, ICA1L, C3orf70, IGFBP5, KPNA5, TCEAL1, TMEM25, IL17RD, ENOX1, TTC28-AS1, KLHDC1, COPE, STON1, ARB2A, GPRASP2, RALY-AS1, SMCO4, SMARCA2, UBE2I, ZNF582-DT, HLF, TNRC18,
PCDHGA6, GNAZ, GAGE10, DPP3, LINC02102, ATN1, PSENEN, TBC1D22A, BICD1, DUS2, LMAN2, PSD4, ALG3, ZNF732, WFIKKN2, ZNF34, LINC01402, TMEM102, ARL10, CHIC1, PCMTD2, LYPLA2, SMARCC2, APEH, ITPA,
TENM4, SPOP, RALGAPA1, SSBP3, DAB2IP, DCHS1, PGAP6, CLN6, CIB1, SPART, SLC35B1, METTL24, KIZ, ZNF660, TYRO3, SYNE1, MEX3A, L1CAM, HOXB-AS3, PCNP, PNCK, PBX3, PSMA5, NFKBIB, NKX3-2,
ADPGK, LINC01772, EIF4A2, BPTF, ZFYVE21, PNMA1, LINC01391, PBX1, FBXO17, ZNF615, SSC5D, SULT1C4, CCNI, MAN1C1, CLSTN1, WFS1, EFTUD2, SMIM28, SLC49A3, PURB, GJC1, MRGPRF, SAXO6, RBFADN, RRP12

Transcription factor: TSHZ1 (teashirt zinc finger homeobox 1)
